Set: Polysyndactyly type 4
Species: Homo sapiens
Database: Enrichr library Rare Diseases AutoRIF Gene Lists
Set type: genes associated with a disease
Resource: https://amp.pharm.mssm.edu/geneshot/

Genes (110):
- EP300 (EP300 lysine acetyltransferase)
- FGFR2 (fibroblast growth factor receptor 2)
- CA2 (carbonic anhydrase 2)
- PRKCA (protein kinase C alpha)
- TBX4 (T-box transcription factor 4)
- BMPR1A (bone morphogenetic protein receptor type 1A)
- FGFR1 (fibroblast growth factor receptor 1)
- BMP4 (bone morphogenetic protein 4)
- SHH (sonic hedgehog signaling molecule)
- TRPM2 (transient receptor potential cation channel subfamily M member 2)
- NAV1 (neuron navigator 1)
- HOXD10 (homeobox D10)
- KCNJ2 (potassium inwardly rectifying channel subfamily J member 2)
- RIPK4 (receptor interacting serine/threonine kinase 4)
- TGFB1 (transforming growth factor beta 1)
- DLX2 (distal-less homeobox 2)
- FGF8 (fibroblast growth factor 8)
- CPLANE1 (ciliogenesis and planar polarity effector complex subunit 1)
- BMP2 (bone morphogenetic protein 2)
- PROK2 (prokineticin 2)
- ANXA3 (annexin A3)
- KIN (Kin17 DNA and RNA binding protein)
- C1QTNF3 (C1q and TNF related 3)
- MAPK1 (mitogen-activated protein kinase 1)
- SPP1 (secreted phosphoprotein 1)
- WIF1 (Wnt inhibitory factor 1)
- BHLHA9 (basic helix-loop-helix family member a9)
- NOG (noggin)
- TWIST1 (twist family bHLH transcription factor 1)
- ROR2 (ROR family WNT receptor 2)
- POSTN (periostin)
- EGFR (epidermal growth factor receptor)
- LSS (lanosterol synthase)
- EGF (epidermal growth factor)
- HOXD13 (homeobox D13)
- TBX5 (T-box transcription factor 5)
- IL11RA (interleukin 11 receptor subunit alpha)
- BRCA1 (BRCA1 DNA repair associated)
- CBL (Cbl proto-oncogene)
- RBP4 (retinol binding protein 4)
- MUSK (muscle associated receptor tyrosine kinase)
- GAN (gigaxonin)
- KRT74 (keratin 74)
- IFT38 (intraflagellar transport 38)
- SHANK3 (SH3 and multiple ankyrin repeat domains 3)
- BRCA2 (BRCA2 DNA repair associated)
- GJA1 (gap junction protein alpha 1)
- HOXC13 (homeobox C13)
- CYFIP2 (cytoplasmic FMR1 interacting protein 2)
- HOXD8 (homeobox D8)
- C3 (complement C3)
- COL7A1 (collagen type VII alpha 1 chain)
- ABR (ABR activator of RhoGEF and GTPase)
- SOX9 (SRY-box transcription factor 9)
- PROKR2 (prokineticin receptor 2)
- LRP4 (LDL receptor related protein 4)
- DAO (D-amino acid oxidase)
- STAR (steroidogenic acute regulatory protein)
- EFNB1 (ephrin B1)
- PAX3 (paired box 3)
- OFD1 (OFD1 centriole and centriolar satellite protein)
- SPRY4 (sprouty RTK signaling antagonist 4)
- FBLN1 (fibulin 1)
- GPC3 (glypican 3)
- CHIA (chitinase acidic)
- SLC2A1 (solute carrier family 2 member 1)
- DLX1 (distal-less homeobox 1)
- FGF10 (fibroblast growth factor 10)
- FGFR4 (fibroblast growth factor receptor 4)
- FGFR3 (fibroblast growth factor receptor 3)
- NEK1 (NIMA related kinase 1)
- KIT (KIT proto-oncogene, receptor tyrosine kinase)
- SOX10 (SRY-box transcription factor 10)
- EVX2 (even-skipped homeobox 2)
- BMP7 (bone morphogenetic protein 7)
- MSX2 (msh homeobox 2)
- IDS (iduronate 2-sulfatase)
- CACNA1C (calcium voltage-gated channel subunit alpha1 C)
- DKK1 (dickkopf Wnt signaling pathway inhibitor 1)
- TP63 (tumor protein p63)
- C5 (complement C5)
- STS (steroid sulfatase)
- CREBBP (CREB binding lysine acetyltransferase)
- GLI3 (GLI family zinc finger 3)
- STRC (stereocilin)
- ACD (ACD shelterin complex subunit and telomerase recruitment factor)
- SOST (sclerostin)
- CNTNAP2 (contactin associated protein 2)
- IHH (Indian hedgehog signaling molecule)
- ANG (angiogenin)
- CAV1 (caveolin 1)
- RHOA (ras homolog family member A)
- ABO (ABO, alpha 1-3-N-acetylgalactosaminyltransferase and alpha 1-3-galactosyltransferase)
- HOXD12 (homeobox D12)
- SP6 (Sp6 transcription factor)
- WNT3A (Wnt family member 3A)
- RUNX2 (RUNX family transcription factor 2)
- FGF7 (fibroblast growth factor 7)
- ALX4 (ALX homeobox 4)
- HOXD1 (homeobox D1)
- PDE3A (phosphodiesterase 3A)
- IRF6 (interferon regulatory factor 6)
- FGF2 (fibroblast growth factor 2)
- REN (renin)
- COL2A1 (collagen type II alpha 1 chain)
- FGF4 (fibroblast growth factor 4)
- KRT85 (keratin 85)
- MAP3K1 (mitogen-activated protein kinase kinase kinase 1)
- COIL (coilin)
- PTN (pleiotrophin)
